GO term: regulation of amyloid-beta clearance
Species: Canis lupus familiaris
Database: Gene Ontology annotations
Description: Any process that modulates the frequency, rate or extent of amyloid-beta clearance.
Identifier: GO:1900221
Synonyms: regulation of beta-amyloid clearance
Parent terms: is a regulation of multicellular organismal process
Regulates: regulates amyloid-beta clearance
Child terms with annotated genes: negative regulation of amyloid-beta clearance (2); positive regulation of amyloid-beta clearance (2)
Aspect: biological process
Evidence codes: IEA electronic annotation

Genes annotated directly (2):
- APOE (apolipoprotein E): involved in, IEA
- CLU (clusterin): involved in, IEA

Further genes annotated to more specific terms (3):
TNF LRPAP1 TREM2
